oxalate-CoA ligase activity
Arabidopsis thaliana, Gene Ontology annotations

Catalysis of the reaction: ATP + CoA + oxalate = AMP + diphosphate + H+ + oxalyl-CoA.

Identifier: GO:0050203
Parent terms: is a CoA-ligase activity
Aspect: molecular function
Evidence codes: EXP inferred from experiment; IDA direct assay; IEA electronic annotation

Genes annotated directly (1):
- AAE3 (AMP-dependent synthetase and ligase family protein): enables, IDA PMID:22447686; EXP PMID:27326693; IEA
